Myasthenic Syndromes, Congenital, Slow Channel
Homo sapiens, Enrichr library DisGeNET

Set type: genes associated with a disease
Resource: https://www.disgenet.org

Genes (18):
AGRN, ALG14, CHRNB1, DPAGT1, SYT2, PREPL, ALG2, GFPT1, CD2AP, SCN4A, COL13A1, CHRNA1, SLC18A3, CHRNG, LRP4, SLC5A7, CHRND, SNAP25
